PeBoW complex
Dictyostelium discoideum, Gene Ontology annotations

A protein complex that is involved in coordinating ribosome biogenesis with cell cycle progression. In human, it is composed of Pes1, Bop1, and WDR12; in Saccharomyces the proteins are known as Nop7p, Erb1 and Ytm1 respectively.

Identifier: GO:0070545
Parent terms: is a nuclear protein-containing complex; part of nucleolus; part of 90S preribosome
Aspect: cellular component
Evidence codes: IBA biological aspect of ancestor

Genes annotated directly (2):
- DDB_G0281839 (BOP1, N-terminal domain-containing protein): part of, IBA
- DDB_G0289415 (hypothetical protein): part of, IBA
